# transporter activity

Organism: Candida parapsilosis CDC317
Source: Gene Ontology annotations
Aspect: molecular function
Evidence codes: IEA electronic annotation

Enables the directed movement of substances (such as macromolecules, small molecules, ions) into, out of or within a cell, accross or in between cells.

Genes annotated directly: enables, IEA (14):
- CPAR2_303950 (aminophospholipid-translocating P4-type ATPase)
- PMC1 (calcium-transporting ATPase)
- CPAR2_808970 (aminophospholipid-translocating P4-type ATPase)
- SPF1 (ion-transporting P-type ATPase)
- CPAR2_403840 (aminophospholipid-translocating P4-type ATPase)
- CCC2 (Cu(2+)-transporting P-type ATPase)
- CPAR2_105400 (putative aminophospholipid-translocating P4-type ATPase)
- ENA2 (Na(+)-exporting P-type ATPase)
- CPAR2_206320 (putative acid anhydride hydrolase)
- CPAR2_600020 (uncharacterized protein)
- PMR1 (Ca(2+)/Mn(2+)-transporting P-type ATPase)
- CRP1 (Crp1p)
- PMA1 (H(+)-exporting P2-type ATPase)
- CPAR2_102700 (uncharacterized protein)

Further genes annotated to more specific terms (286):
ADP1, AGP3, ALI1, ALR1, AQY1, ATM1, ATP18, ATP20, ATP4, atp6, ATP7, atp8, atp9, AVT4, CapafMp11, CCH1, CDR1, CDR1B, CDR3, CNH1, CNT, cox1, cox2, cox3, CPAR2_100280,
CPAR2_100330, CPAR2_100490, CPAR2_100890, CPAR2_101830, CPAR2_101870, CPAR2_102100, CPAR2_102760, CPAR2_103130, CPAR2_103160, CPAR2_103530, CPAR2_103860, CPAR2_107230, CPAR2_108070, CPAR2_108090, CPAR2_108210, CPAR2_108220, CPAR2_108340, CPAR2_108350, CPAR2_108360, CPAR2_108370, CPAR2_108860, CPAR2_108880, CPAR2_109050, CPAR2_109690, CPAR2_109920,
CPAR2_110160, CPAR2_200150, CPAR2_200220, CPAR2_200240, CPAR2_200690, CPAR2_200970, CPAR2_201440, CPAR2_201900, CPAR2_202660, CPAR2_203150, CPAR2_203280, CPAR2_203490, CPAR2_203500, CPAR2_203510, CPAR2_203870, CPAR2_203890, CPAR2_204940, CPAR2_205440, CPAR2_205610, CPAR2_207250, CPAR2_207260, CPAR2_207270, CPAR2_207430, CPAR2_207540, CPAR2_208050,
CPAR2_208110, CPAR2_208160, CPAR2_208190, CPAR2_208760, CPAR2_209010, CPAR2_209670, CPAR2_209680, CPAR2_209690, CPAR2_209700, CPAR2_210150, CPAR2_210500, CPAR2_210750, CPAR2_212080, CPAR2_212100, CPAR2_212230, CPAR2_212350, CPAR2_212360, CPAR2_212370, CPAR2_212440, CPAR2_212610, CPAR2_212850, CPAR2_212860, CPAR2_213230, CPAR2_213240, CPAR2_213250,
CPAR2_300590, CPAR2_300670, CPAR2_300680, CPAR2_300730, CPAR2_300740, CPAR2_300750, CPAR2_300760, CPAR2_300770, CPAR2_301470, CPAR2_301480, CPAR2_301640, CPAR2_301750, CPAR2_400100, CPAR2_400160, CPAR2_400230, CPAR2_400790, CPAR2_401580, CPAR2_402040, CPAR2_402050, CPAR2_402770, CPAR2_402960, CPAR2_403220, CPAR2_403640, CPAR2_403890, CPAR2_405280,
CPAR2_407080, CPAR2_407240, CPAR2_407250, CPAR2_407290, CPAR2_407300, CPAR2_407310, CPAR2_407560, CPAR2_407570, CPAR2_407780, CPAR2_500760, CPAR2_501340, CPAR2_502820, CPAR2_503090, CPAR2_503260, CPAR2_503660, CPAR2_504220, CPAR2_600210, CPAR2_600460, CPAR2_600730, CPAR2_601040, CPAR2_601960, CPAR2_602360, CPAR2_603800, CPAR2_700010, CPAR2_700030,
CPAR2_700120, CPAR2_700990, CPAR2_701630, CPAR2_701650, CPAR2_702920, CPAR2_702940, CPAR2_702950, CPAR2_702960, CPAR2_702970, CPAR2_703330, CPAR2_703390, CPAR2_703450, CPAR2_703800, CPAR2_800230, CPAR2_800240, CPAR2_800250, CPAR2_800280, CPAR2_801110, CPAR2_801480, CPAR2_801490, CPAR2_801500, CPAR2_801660, CPAR2_802070, CPAR2_802240, CPAR2_802690,
CPAR2_802700, CPAR2_802710, CPAR2_802720, CPAR2_802890, CPAR2_803020, CPAR2_803030, CPAR2_803500, CPAR2_803540, CPAR2_803810, CPAR2_804220, CPAR2_804280, CPAR2_804410, CPAR2_804430, CPAR2_804630, CPAR2_805630, CPAR2_806710, CPAR2_806720, CPAR2_807810, CPAR2_807890, CPAR2_807900, CPAR2_807910, CPAR2_808330, CPAR2_808390, CPAR2_808400, CPAR2_808410,
CPAR2_808640, CUP5, cytb, DUR3, DUR4, FCY21, FCY23, FESUR1, FLC2, FTH1, FTH2, FTR1, GEF2, GIT1, GPT1, HAK1, HBT1, HBT2, HBT3, HBT4, HET1, HGT10, HGT13, HGT17, HGT18,
HGT19, HGT3, HGT4, HGT5, HNM1, HST6, HUT1, ITR1, MDL1, MDL2, MDR1, MDR1B, MLT1, MNR2, MRS2, MUP1, nad3, nad4, nad5, NAG4, NDH51, NHX1, OPT1, OPT6, OPT7,
OPT8, PHM7, PHO89, PTR2, PXA1, PXA2, QDR1, QDR3, ROA1, SEO1, SGE1, SLY41, SMF12, SMF3, SNQ2, SPO75, STV1, SUL2, TIM23, TNA1, TPO3, TPO4, TPO5, TRK1, VCX1,
VMA10, VMA11, VMA13, VMA4, VMA5, VMA7, XUT1, YCF1, YOR1, ZRT1, ZRT2

Identifier: GO:0005215
Parent terms: is a molecular_function
Child terms with annotated genes: transmembrane transporter activity (289); lipid transfer activity (1); intramembrane lipid carrier activity (6)
